GO term: smooth muscle dense body
Species: Xenopus laevis
Database: Gene Ontology annotations
Description: Electron-dense region associated with a smooth muscle contractile fiber.
Identifier: GO:0030486
Parent terms: is a cellular anatomical structure; part of smooth muscle contractile fiber
Aspect: cellular component
Evidence codes: ISS sequence or structural similarity

Genes annotated directly (2):
- actn1.S (actinin alpha 1 S homeolog): located in, ISS
- actn1.L (actinin alpha 1 L homeolog): located in, ISS
